Organism: Mus musculus
Source: miEAA, miRWalk GO mature

microRNAs (10):
- mmu-miR-7b-5p
- mmu-miR-34b-5p
- mmu-miR-362-5p
- mmu-miR-301b-3p
- mmu-miR-124-3p
- mmu-miR-30e-5p
- mmu-miR-122-5p
- mmu-miR-17-5p
- mmu-miR-136-5p
- mmu-miR-340-5p

microRNA set: GO0034755 iron ion transmembrane transport
